Organism: Homo sapiens
Source: Harmonizome dataset Pathway Commons Protein-Protein Interactions
Set type: interacting protein
Association: protein-protein associations from low-throughput or high-throughput protein-protein interaction data
Measurement: association by data aggregation

Genes (13):
- PRKCB (protein kinase C beta)
- VAMP2 (vesicle associated membrane protein 2)
- SLC18A3 (solute carrier family 18 member A3)
- SYT1 (synaptotagmin 1)
- RAB3A (RAB3A, member RAS oncogene family)
- CAMK2A (calcium/calmodulin dependent protein kinase II alpha)
- PRKCZ (protein kinase C zeta)
- PRKCG (protein kinase C gamma)
- CAMK2G (calcium/calmodulin dependent protein kinase II gamma)
- PRKCD (protein kinase C delta)
- PRKCE (protein kinase C epsilon)
- NEDD9 (neural precursor cell expressed, developmentally down-regulated 9)
- PRKCA (protein kinase C alpha)

Gene set: CHAT
choline O-acetyltransferase. This gene encodes an enzyme which catalyzes the biosynthesis of the neurotransmitter acetylcholine. This gene product is a characteristic feature of cholinergic neurons, and changes in these neurons may explain some of the symptoms of Alzheimer's disease. Polymorphisms in this gene have been associated with Alzheimer's disease and mild cognitive impairment. Mutations in this gene are associated with congenital myasthenic syndrome associated with episodic apnea. Multiple transcript variants encoding different isoforms have been found for this gene, and some of these variants have been shown to encode more than one isoform. [provided by RefSeq, May 2010] (NCBI Entrez Gene Database, 1103)
Link: http://www.ncbi.nlm.nih.gov/gene/1103
